CENPQ
Homo sapiens, miEAA, NPInter mature

microRNAs (89):
hsa-miR-106a-3p, hsa-miR-106b-3p, hsa-miR-1200, hsa-miR-1272, hsa-miR-1283, hsa-miR-130a-3p, hsa-miR-132-3p, hsa-miR-1323, hsa-miR-1324, hsa-miR-148a-3p, hsa-miR-148b-3p, hsa-miR-152-3p, hsa-miR-154-3p, hsa-miR-155-3p, hsa-miR-17-3p, hsa-miR-182-3p, hsa-miR-202-3p, hsa-miR-2054, hsa-miR-20a-3p, hsa-miR-20b-3p, hsa-miR-21-3p, hsa-miR-212-3p, hsa-miR-218-2-3p, hsa-miR-27b-3p, hsa-miR-297,
hsa-miR-298, hsa-miR-29b-1-5p, hsa-miR-301a-3p, hsa-miR-301b-3p, hsa-miR-302a-3p, hsa-miR-302b-3p, hsa-miR-302c-3p, hsa-miR-302d-3p, hsa-miR-302e, hsa-miR-3074-3p, hsa-miR-30a-3p, hsa-miR-30b-3p, hsa-miR-30c-1-3p, hsa-miR-30d-3p, hsa-miR-30e-3p, hsa-miR-3120-3p, hsa-miR-3137, hsa-miR-3143, hsa-miR-32-3p, hsa-miR-337-3p, hsa-miR-372-3p, hsa-miR-373-3p, hsa-miR-374a-3p, hsa-miR-374b-3p, hsa-miR-376a-3p,
hsa-miR-376b-3p, hsa-miR-384, hsa-miR-4295, hsa-miR-4305, hsa-miR-4324, hsa-miR-4328, hsa-miR-448, hsa-miR-454-3p, hsa-miR-491-3p, hsa-miR-493-3p, hsa-miR-499a-3p, hsa-miR-519a-3p, hsa-miR-519b-3p, hsa-miR-519c-3p, hsa-miR-519d-3p, hsa-miR-520a-3p, hsa-miR-520b-3p, hsa-miR-520c-3p, hsa-miR-520d-3p, hsa-miR-520e-3p, hsa-miR-520g-3p, hsa-miR-520h, hsa-miR-522-3p, hsa-miR-524-3p, hsa-miR-526b-3p,
hsa-miR-545-3p, hsa-miR-548g-3p, hsa-miR-548p, hsa-miR-548t-5p, hsa-miR-548u, hsa-miR-548v, hsa-miR-556-3p, hsa-miR-582-3p, hsa-miR-584-5p, hsa-miR-590-3p, hsa-miR-7-1-3p, hsa-miR-7-2-3p, hsa-miR-889-3p, hsa-miR-93-3p
